Organism: Mus musculus
Source: miEAA, miRWalk GO mature

microRNAs (16):
- mmu-miR-15a-5p
- mmu-miR-16-5p
- mmu-miR-181a-1-3p
- mmu-miR-181a-5p
- mmu-miR-181b-5p
- mmu-miR-195a-5p
- mmu-miR-210-3p
- mmu-miR-24-3p
- mmu-miR-30e-5p
- mmu-miR-340-5p
- mmu-miR-34a-5p
- mmu-miR-34c-5p
- mmu-miR-425-5p
- mmu-miR-449a-5p
- mmu-miR-497a-5p
- mmu-miR-503-5p

microRNA set: GO0042542 response to hydrogen peroxide
